Disease: Adult Oligodendroglial Tumor
Species: Homo sapiens
Database: DisGeNET, all sources
UMLS: C1541567
Class: Neoplastic Process

Score below 0.1, mostly text-mined (14):
- IDH1 (isocitrate dehydrogenase (NADP(+)) 1)
- IDH2 (isocitrate dehydrogenase (NADP(+)) 2)
- ANXA1 (annexin A1)
- ATRX (ATRX chromatin remodeler)
- CCND1 (cyclin D1)
- CA11 (carbonic anhydrase 11 (inactive))
- FGFR3 (fibroblast growth factor receptor 3)
- MDM2 (MDM2 proto-oncogene)
- MGMT (O-6-methylguanine-DNA methyltransferase)
- PDGFRA (platelet derived growth factor receptor alpha)
- INA (internexin neuronal intermediate filament protein alpha)
- RTEL1 (regulator of telomere elongation helicase 1)
- GAS5 (growth arrest specific 5)
- CCDC26 (CCDC26 long non-coding RNA)
